Cell line expression cluster 40: Non-specific - Unknown function
Homo sapiens, Human Protein Atlas

Genes (259):
TATDN1, GPT, DDB2, DCHS2, GPAA1, FSBP, ZNF517, BRS3, RPS27L, AMBN, SLC33A2, NAPRT, DCTN6, ZNF706, RAD54B, KBTBD11, SARAF, ZNF623, EXOSC4, C8orf76, TRIB1, PPP1R16A, MRPL15, ZFTRAF1, BAG4,
ROGDI, NDUFB9, UTP23, FDXR, ZNF251, PRKDC, POLR3D, RNF139, MTBP, EIF3H, MTDH, LEPROTL1, MRPS28, ZNF572, SPAG1, PITX2, MTMR9, LAPTM4B, POFUT3, FEZF2, SLC52A2, PTDSS2, MAK16, ANKRD18B, GFUS,
NUDCD1, CDCA2, AGO2, KCTD9, COL14A1, ASH2L, TRAPPC9, RBIS, VDAC3, CCDC25, DLG5, FNTA, POP1, RAD21, ZBTB12, ZNF16, UBXN2B, INTS8, WRN, ARMC1, FZD3, COPS5, FAM91A1, VCPIP1, IMPA1,
GINS4, ARFGEF1, WWP1, NEIL2, TRIQK, RBM12B, PINX1, GUCA2B, ZNF696, SPIDR, MTSS1, LYPLA1, ZNF250, FBXO43, KCTD2, CNOT7, C8orf33, DGAT1, SCRIB, MSRB2, ATP6V1B2, EEF1D, CYC1, ATP9A, KIFC2,
UBR5, TMEM276, NUDT18, INTS9, CHRAC1, FHIP2B, GOLGA7, PEX2, R3HCC1, ATP6V1H, CPNE3, TIGD5, AP3M2, JRK, FGFR2, ENSG00000289747, DACH1, ANKRD46, TMEM276-ZFTRAF1, RAB2A, IQCJ, REEP4, STK3, ZNF7, MTFR1,
THAP1, LSM1, ERICH1, UQCRB, LRATD2, UBE2V2, RAB26, ZNF34, PBK, PYCR3, ARHGAP39, PLEC, SORBS3, PPP2R2A, NXPH1, TMEM65, MCM4, PLPBP, UBE2W, BAX, SNX16, OXR1, CSPP1, NBN, CDKN1A,
PCM1, CFAP418, ATP6V1C1, MTERF3, SPATA18, NSD3, C8orf44-SGK3, SLC45A4, ZNF707, DSCC1, COMMD5, OTUD6B, CPSF1, ZHX1, NSMAF, TAF2, DCAF13, NDUFAF6, TGS1, MED30, ZFAND1, RPL8, MAF1, CCDC181, TONSL,
ATAD2, NTAQ1, PTK2, NSMCE2, OSGIN2, HSF1, TYW2, COL28A1, CHCHD7, RECQL4, LRRC14, SLC25A32, VIRMA, EFR3A, AKAP8L, CCAR2, GRM7, RRS1, TTI2, PHF20L1, STAU2, PPP2CB, PTDSS1, STIMATE-MUSTN1, RIPK2,
EDA2R, ELOC, MEP1B, C8orf82, MROH1, VPS13B, PCMTD1, WASHC5, SYNGR4, TM2D2, POLR2K, PUF60, ZMAT3, CHMP4C, SAMD12, NPW, GRINA, RMDN1, KAT6A, GLRA2, YTHDF3, AZIN1, LRRCC1, ZHX1-C8orf76, TERF1,
VPS37A, DERL1, RB1CC1, CYRIB, SHARPIN, DECR1, NCOA2, ENY2, GTF2E2, TSNARE1, TMEM70, SQLE, NICOL1, GLI4, MRPL13, TBC1D31, ZC3H3, ENSG00000291313, BOP1, HGH1, ELP3, PHRF1, RIDA, DDHD2, YWHAZ,
ZFP41, THEM6, EBAG9, PABPC1, ESCO2, GNAI1, DPY19L4, TMEM68, XPO7
